# PCGF2 (polycomb group ring finger 2)

Organism: Homo sapiens
Source: ChEA3 tissue library, lymphatic
Content: genes co-expressed with the factor in samples of this tissue

Co-expressed genes (300):
ATN1, TRIP10, TCEAL9, CD276, GGT5, MFAP2, PCDHGC3, CRIP2, YBX3, TCF7L1, EHD2, RHOJ, TRIP6, CPNE2, SPOCK1, TMEM255B, SHB, FKBP7, TGFB1I1, ZNF467, ZFYVE21, MTUS1, ITSN1, SNCG, HOXD8,
SOX13, MSANTD3-TMEFF1, CTIF, ZDHHC1, SORBS3, CD34, ME3, SGIP1, RADIL, KIF17, NME4, CYB5R3, ECSCR, PLCD3, MANBAL, CLU, FBXL7, RAB2A, VAT1, RAB3IL1, PACSIN3, HYI, CIMAP1D, CCDC92, SOX18,
ROBO3, PTMS, ABI3BP, BMP4, GPX4, SMAGP, BCAR1, PON2, FAM219A, NACAD, RRBP1, TSPAN18, TBX15, RAC1, ZNF358, FOXC2, HCFC1R1, CTSF, PALM, NAP1L1P1, PLOD1, ATP6V0C, CTHRC1, FUBP3, MAPRE3,
NGF, SDCBP, RP11-395L14.13, SEPTIN5, PRRG1, ZBTB47, CD9, ZFPM2, PAM, THRA, TIMP2, LIMA1, ARHGEF15, PDLIM1, MAPK3, RARRES2, PLEKHA4, DBN1, NUMBL, SOX7, SH3GL1, HTRA1, ATOH8, ZNF423, TNS2,
ST3GAL4, SHISA4, DCTN2, CACHD1, TEAD2, EPAS1, EPHA2, SYNPO, SLC25A23, FAXDC2, EPB41L1, WASF1, FAM13C, COX7A1, OSMR, NHERF2, RP11-343C2.11, TCEAL4, RNF130, PHLDB1, CCDC124, MMP14, ARAP3, PCDHB6, CLIP3,
SIRPA, PARVA, RAB5C, EBNA1BP2, NUPR1, DOCK6, MIR1199, NFIX, FGF16, RAD23A, NFE2L1, CIZ1, SEC24D, ADAMTSL1, PDLIM7, IQCJ-SCHIP1, CLTB, LGI4, MARK4, FBLIM1, BGN, RRAS, RAB13, PTPN12, MYOZ1,
LOX, KDELR1, SCNN1B, SERPINF1, CCN1, MEIS3, NR2F2, BCAM, OCRL, MKX, A4GALT, VIT, FHL3, CASKIN2, RP11-101E5.7, TULP3, CHRDL1, ARHGAP23, RTL8A, SEMA3B, IL17RC, C11orf52, PTTG1IP, ASPH, FAM149A,
RGS11, LXN, TMEM88, P3H3, CAV2, TBX18, GPRC5B, MANSC1, TBX1, MAST2, CTNNAL1, FAM229B, RBFOX2, VAMP3, EBF3, CD81, PALMD, PRKAG2, PEA15, PEX14, DMTN, ADAM15, TDRD10, HFM1, SDC2,
ANXA5, ZDHHC7, MXRA7, CIDEA, C3, SPA17, MOCS1, BLVRB, C8orf48, TGFBR2, AC009336.19, PTPRA, PLBD2, RAB34, KIF7, IRX6, PKIG, AC104843.3, DYNC1I1, PRRT1, SCYL1, BCAR1P2, ERG, UBE2M, EPHX1,
GOLGA5, SPATA18, RAMP2, ZNF618, TRDN, GSTT2, PRDX5, ARMCX1, NTHL1, SORBS2, UROD, PLPPR2, RBPMS, MARVELD1, HMGN5, RCAN2, NPAS2, RHBDF1, GET3, HEBP1, CALD1, EFEMP2, FABP5P7, EBF4, CYBRD1,
FABP4, CABYR, PPIC, MAP3K11, CORO2B, UBXN6, TRIM47, KCNQ4, MAP7D1, CEACAM19, STS, RNF112, RP11-889L3.4, TMEM219, ZNF833P, GIPC3, ITGB5, HID1, SLC2A4RG, PLXNB3, FBLN1, RP13-444K19.1, ASB9, NMB, ABCA8,
MFGE8, RP11-174O3.1, FKBP8, KLHL13, IFT54, GEM, CYGB, KIF1C, CNOT12, ANKRD29, RABAC1, S100A16, PCDHB7, TM9SF3, WWTR1, LAPTM4A, EIF4G1, ACSS3, RPL28, PEAR1, GSTM5, CTD-2135J3.4, H1-0, ANKS1A, TTYH3
